TWF1 (Homo sapiens): relations recorded in MSigDB transcription factor motif sets

TWF1 has its expression controlled by PTF1A; RUNX1; RUNX2.